rno-miR-146a-3p
Rattus norvegicus, miRDB v6.0

Method: targets predicted by MirTarget, scored from 50 to 100; a score above 80 is most likely real

Predicted targets, score 80 to 90 (26):
- Alg6 (ALG6, alpha-1,3-glucosyltransferase)
- Arnt2 (aryl hydrocarbon receptor nuclear translocator 2)
- Calhm5 (calcium homeostasis modulator family member 5)
- Spsb2 (splA/ryanodine receptor domain and SOCS box containing 2)
- Prpf40a (pre-mRNA processing factor 40A)
- Rhoc (ras homolog family member C)
- Tasp1 (taspase 1)
- Cnpy4 (canopy FGF signaling regulator 4)
- Zbtb10 (zinc finger and BTB domain containing 10)
- Man2a1 (mannosidase, alpha, class 2A, member 1)
- Synj2bp (synaptojanin 2 binding protein)
- Ripply3 (ripply transcriptional repressor 3)
- Pdzd8 (PDZ domain containing 8)
- Fry (FRY microtubule binding protein)
- Tprkb (Tp53rk binding protein)
- Lrrc4 (leucine rich repeat containing 4)
- Wdr48 (WD repeat domain 48)
- Lmbr1 (limb development membrane protein 1)
- Bmpr1a (bone morphogenetic protein receptor type 1A)
- Spesp1 (sperm equatorial segment protein 1)
- Cpeb1 (cytoplasmic polyadenylation element binding protein 1)
- Map1b (microtubule-associated protein 1B)
- Adgrf5 (adhesion G protein-coupled receptor F5)
- Rps6ka1 (ribosomal protein S6 kinase A1)
- Atp2c1 (ATPase secretory pathway Ca2+ transporting 1)
- Ammecr1l (AMMECR1 like)

Predicted targets, score 90 to 100 (5):
Atp1b4, Chrdl1, Dcaf7, Kcnk1, Tmem81

Transcript models since retired from RefSeq, score 80 or more (1):
- NM_001108213
